# cellular response to ionizing radiation (GO:0071479)

Organism: Caenorhabditis elegans
Source: WormEnrichr library Coexpression Predicted GO Biological Process 2018
Set type: genes predicted for the term from their co-expression with genes already linked to it

Genes (188):
aap-1, abi-1, acly-2, aka-1, ani-2, apc-1, apc-17, aspm-1, athp-2, atl-1, C16A11.2, C17G10.1, cas-2, catp-6, cdc-48.1, cdt-2, cec-10, ced-3, cep-1, cgh-1, chl-1, cin-4, clk-2, coh-3, coh-4,
cpar-1, cpb-3, cpg-1, cye-1, cyp-31A2, cyp-31A3, czw-1, daz-1, dna-2, dog-1, drh-3, drp-1, drsh-1, ect-2, efa-6, egg-4, egg-5, egl-45, ego-1, elli-1, elpc-1, eri-1, F25G6.9, F26F2.7, F52C6.3,
F56D2.2, fbf-1, fcd-2, gex-3, gfat-2, gla-3, gld-1, gld-3, glh-2, glp-1, gon-4, hcp-1, hcp-2, hcp-4, him-1, him-17, him-18, him-3, him-6, hira-1, hop-1, hpo-9, hpr-17, hrde-1, hsr-9,
htp-3, icp-1, ima-1, ima-2, imb-3, immt-2, ints-1, ints-2, inx-22, ipla-3, isw-1, K12D12.5, kca-1, klp-18, klp-19, let-99, lex-1, mel-28, met-2, mre-11, mrp-4, mrp-7, msh-2, msh-5, msh-6,
mut-14, mut-7, natc-1, nfx-1, nmy-2, nos-1, npp-10, npp-14, npp-15, npp-21, npp-3, npp-6, npp-9, nse-4, ntl-2.2, ocrl-1, orc-1, parg-1, pash-1, pgap-1, plk-1, plk-2, pms-2, pold-1, pole-1,
polh-1, polq-1, prg-1, psme-4, puf-3, puf-5, puf-8, R05D3.12, rad-50, rcor-1, rde-1, rga-3, rme-2, rnp-8, rod-1, rpn-2, rpn-5, rrf-3, rtel-1, sart-3, scc-1, sdha-2, sel-5, sep-1, sin-3,
sinh-1, smc-4, smg-3, smgl-2, snpc-1.2, spd-1, spd-2, spd-5, sqv-5, such-1, sun-1, T05H10.1, tat-3, tbc-2, tbcd-1, tbck-1, tim-1, top-3A, tpp-2, uba-1, uba-2, ubr-5, ufd-3, ulp-1, usp28,
vha-7, wago-4, wee-1.3, wrn-1, xpb-1, xpc-1, xpf-1, Y57A10A.31, zif-1, zipt-7.1, ZK973.1, zwl-1, zyg-9
